Organism: Mus musculus
Source: Gene Ontology annotations
Aspect: biological process
Evidence codes: IEA electronic annotation; ISO sequence orthology

Genes annotated directly (2):
- Park7 (Parkinson disease (autosomal recessive, early onset) 7): involved in, IEA; ISO
- Nol3 (nucleolar protein 3 (apoptosis repressor with CARD domain)): involved in, ISO

GO term: negative regulation of death-inducing signaling complex assembly
Any process that stops, prevents or reduces the frequency, rate or extent of death-inducing signaling complex assembly.
Identifier: GO:1903073
Synonyms: down regulation of DD-mediated complex assembly; down regulation of death domain-mediated complex assembly; down regulation of death domain-mediated complex assembly involved in extrinsic apoptotic pathway; down regulation of death-inducing signaling complex assembly; down regulation of death-inducing signaling complex formation; down regulation of death-inducing signalling complex assembly
Parent terms: is a negative regulation of protein-containing complex assembly; is a regulation of death-inducing signaling complex assembly; is a negative regulation of extrinsic apoptotic signaling pathway
Regulates: negatively regulates death-inducing signaling complex assembly
